Organism: Xenopus tropicalis
Source: Gene Ontology annotations
Aspect: biological process
Evidence codes: IBA biological aspect of ancestor

Genes annotated directly (2):
- hmgcl (3-hydroxy-3-methylglutaryl-CoA lyase): involved in, IBA
- hmgcll1 (3-hydroxy-3-methylglutaryl-CoA lyase like 1): involved in, IBA

GO term: ketone body biosynthetic process
The chemical reactions and pathways resulting in the formation of ketone bodies, any one of the three substances: acetoacetate, D-3-hydroxybutyrate (beta-hydroxybutyrate) or acetone. Biosynthesis involves the formation of hydroxymethylglutaryl-CoA, which is cleaved to acetate and acetyl-CoA.
Identifier: GO:0046951
Synonyms: ketogenesis; ketone body anabolism; ketone body biosynthesis; ketone body formation; ketone body synthesis
Parent terms: is a small molecule biosynthetic process; is a fatty acid derivative biosynthetic process
